X-linked congenital hemolytic anemia
Drosophila melanogaster, Alliance of Genome Resources disease annotations

A congenital hemolytic anemia characterized by mild congenital hemolytic anemia without morphologic red cell abnormalities that has material basis in hemizygous mutation in the ATP11C gene on chromosome Xq27.1.

Identifier: DOID:0111846
Synonyms: ATP11C-RELATED CONDITION; HACXL
Parent terms: is a X-linked recessive disease; is a congenital hemolytic anemia
Evidence codes: IEA electronic annotation

Associated genes (2):
- CG4301 (uncharacterized protein): implicated via orthology, IEA based on ATP11C (Hsa)
- CG9981 (uncharacterized protein): implicated via orthology, IEA based on ATP11C (Hsa)
